Disease: Charcot-Marie-Tooth disease type 2A1
Species: Rattus norvegicus
Database: Rat Genome Database disease ontology annotations
Description: A Charcot-Marie-Tooth disease type 2 that has material basis in heterozygous mutation in the KIF1B gene on chromosome 1p36.
Identifier: DOID:0110154
Synonyms: Charcot-Marie-Tooth disease, axonal, autosomal dominant, type 2A1; Charcot-Marie-Tooth disease, axonal, type 2A1; Charcot-Marie-Tooth disease, neuronal, type 2A1; Charcot-Marie-Tooth neuropathy type 2A1; CMT2A1; hereditary motor and sensory neuropathy IIA1
Parent terms: is a autosomal dominant disease; is a Charcot-Marie-Tooth Disease, Type 2A
Evidence codes: ISO sequence orthology; ISS sequence or structural similarity

Genes annotated directly (2):
- Kif1b (kinesin family member 1B): ISO from CTD; ISO from OMIM; ISO PMID:11389829; 2 more
- Dgat2 (diacylglycerol O-acyltransferase 2): ISO from ClinVar
